SB-285234-W
Homo sapiens, Probes & Drugs

Targets (4):
- CSNK1D (casein kinase 1 delta): inhibitor; biochemical pActivity 6.01
- CSNK1E (casein kinase 1 epsilon): inhibitor; biochemical pActivity 5.82
- MAPK14 (mitogen-activated protein kinase 14): inhibitor; biochemical pActivity 6.01
- MAPKAPK2 (MAPK activated protein kinase 2): inhibitor; biochemical pActivity 6.15
